Organism: Rattus norvegicus
Source: miEAA, GO Annotations mature

microRNAs (1):
rno-miR-149-5p

microRNA set: positive regulation of transforming growth factor beta3 production (GO:0032916)
